Organism: Mus musculus
Source: miEAA, GO Annotations indirect mature

microRNAs (52):
- mmu-miR-7b-5p
- mmu-miR-9-5p
- mmu-miR-466p-5p
- mmu-miR-301b-3p
- mmu-miR-466i-5p
- mmu-miR-183-5p
- mmu-miR-1198-5p
- mmu-miR-466e-5p
- mmu-miR-467g
- mmu-miR-511-3p
- mmu-miR-466h-5p
- mmu-miR-1298-5p
- mmu-miR-709
- mmu-miR-125b-5p
- mmu-miR-1896
- mmu-miR-15a-5p
- mmu-miR-223-3p
- mmu-miR-466k
- mmu-miR-19b-3p
- mmu-miR-326-3p
- mmu-miR-1187
- mmu-miR-1264-3p
- mmu-miR-30e-5p
- mmu-let-7b-5p
- mmu-miR-541-5p
- mmu-miR-30a-5p
- mmu-miR-17-5p
- mmu-miR-324-5p
- mmu-miR-466n-5p
- mmu-miR-425-5p
- mmu-miR-466d-3p
- mmu-miR-466l-5p
- mmu-miR-466j
- mmu-miR-298-5p
- mmu-miR-669m-3p
- mmu-miR-669f-3p
- mmu-miR-758-3p
- mmu-miR-188-5p
- mmu-miR-466n-3p
- mmu-miR-669m-5p
- mmu-miR-466d-5p
- mmu-miR-181a-5p
- mmu-miR-466a-3p
- mmu-miR-466m-5p
- mmu-miR-297b-3p
- mmu-miR-190a-5p
- mmu-miR-466a-5p
- mmu-miR-205-5p
- mmu-miR-19a-3p
- mmu-miR-466e-3p
- mmu-miR-503-5p
- mmu-miR-149-5p

microRNA set: cellular response to cholesterol (GO:0071397)
